Organism: Homo sapiens
Source: Harmonizome dataset DISEASES Experimental Gene-Disease Association Evidence Scores
Set type: disease
Association: gene-disease associations by integrating evidence from experimental studies
Measurement: genetic association by data aggregation from genome-wide association and other genetic association studies

Genes (35):
NAB1, DENND1B, TNFSF15, SPIB, EXOC3L4, CLEC16A, CXCR5, MANBA, IL12RB2, CAPSL, RAD51B, RPS6KA4, TNPO3, RPL3, MERTK, IKZF3, TNFRSF1A, TIMMDC1, HLA-DPB1, RNF7, PLCL2, POU2AF1, IL7R, ELMO1, EIF4E,
GLT8D2, HLA-DRB1, TULP1, FBXL20, STAT4, KRT8P12, DIRAS2, HUS1, CCDC68, NOTCH1

Gene list: liver cirrhosis
